intellectual developmental disorder, autosomal recessive 47
Homo sapiens, GenCC gene-disease validity submissions

Identifier: MONDO:0014524

Genes (1):
- FMN2 (formin 2): strong (autosomal recessive, Ambry Genetics); strong (autosomal recessive, Labcorp Genetics (formerly Invitae)) PMID:10781961 PMID:24161494; strong (autosomal recessive, G2P) PMID:25480035; strong (autosomal recessive, PanelApp Australia) PMID:24161494 PMID:25480035
